Set: METHYLENE BLUE
Species: Homo sapiens
Database: Harmonizome dataset DGIdb Drug Targets 2026
Description: An organic chloride salt that has formula C16H18N3S.Cl. (Chemical Entities of Biological Interest Ontology, CHEBI_6872)
Link: https://dgidb.org/results?searchType=drug&searchTerms=METHYLENE BLUE
Set type: drug
Association: protein-drug associations by data aggregation and curation
Measurement: association by data aggregation

Genes (9):
TDP1 NR1H4 TNF THRB RECQL ALDH1A1 TP53 CYP3A4 AR
